B3GALNT1 (Homo sapiens): relations recorded in curated interaction databases

B3GALNT1 interacts with ALOX12B (BioGRID) [PMID 26186194, 33961781]; ALOXE3 (IntAct/BioGRID) [PMID 26186194, 28514442, 33961781]; AMY1A (IntAct/BioGRID) [PMID 26186194, 28514442, 33961781]; AMY1B (IntAct/BioGRID) [PMID 26186194, 28514442, 33961781]; AMY1C (IntAct/BioGRID) [PMID 26186194, 28514442, 33961781]; ASPRV1 (BioGRID) [PMID 26186194]; CDC6 (IntAct/BioGRID) [PMID 21988832]; CPA4 (IntAct/BioGRID) [PMID 28514442, 33961781]; CSGALNACT2 (BioGRID) [PMID 26186194]; CST1 (IntAct/BioGRID) [PMID 26186194, 28514442, 33961781]; CST2 (BioGRID) [PMID 26186194]; CST4 (IntAct/BioGRID) [PMID 26186194, 28514442, 33961781]; CST6 (IntAct/BioGRID) [PMID 26186194, 28514442]; CUL4A (BioGRID) [PMID 32235678]; DSG4 (IntAct/BioGRID) [PMID 26186194, 28514442, 33961781]; DUSP14 (IntAct/BioGRID) [PMID 26186194, 28514442, 33961781]; FAM3C (IntAct/BioGRID) [PMID 26186194, 28514442]; FBXO6 (BioGRID) [PMID 32409323]; FUT8 (IntAct/BioGRID) [PMID 26186194, 28514442, 33961781]; H1-5 (IntAct/BioGRID) [PMID 28514442]; KPRP (IntAct/BioGRID) [PMID 26186194, 28514442, 33961781]; LORICRIN (IntAct/BioGRID) [PMID 26186194, 28514442, 33961781]; LRRC15 (IntAct/BioGRID) [PMID 26186194, 28514442, 33961781]; NMU (IntAct/BioGRID) [PMID 26186194, 28514442, 33961781]; PKP3 (IntAct/BioGRID) [PMID 26186194, 28514442].
B3GALNT1 interacts with RNASE7 (IntAct/BioGRID) [PMID 26186194, 28514442, 33961781]; S100A14 (BioGRID) [PMID 26186194]; SELENBP1 (IntAct/BioGRID) [PMID 26186194, 28514442, 33961781]; TGM1 (IntAct/BioGRID) [PMID 26186194, 28514442, 33961781]; TGOLN2 (BioGRID) [PMID 35696571]; ZG16B (IntAct/BioGRID) [PMID 26186194, 28514442, 33961781].